Disease: familial hemophagocytic lymphohistiocytosis 4
Species: Mus musculus
Database: Alliance of Genome Resources disease annotations
Description: A hemophagocytic lymphohistiocytosis that has material basis in an autosomal recessive mutation of the STX11 gene on chromosome 6q24.2.
Identifier: DOID:0110924
Synonyms: FHL4; HLH4; HPLH4; STX11-RELATED CONDITION
Parent terms: is a autosomal recessive disease; is a Familial Hemophagocytic Lymphohistiocytoses
Evidence codes: IEA electronic annotation; TAS traceable author statement

Associated genes (1):
- Stx11 (syntaxin 11): implicated, TAS (Stx11<tm1.2Ics>) PMID:23160464 | implicated via orthology, IEA based on STX11 (Hsa)
